ribosome binding
Homo sapiens, Harmonizome dataset GO Molecular Function Annotations 2015

Interacting selectively and non-covalently with any part of a ribosome. (Gene Ontology, GO_0043022)

Link: http://amigo.geneontology.org/amigo/term/GO:0043022
Set type: molecular function

Genes (29):
- EIF5A2 (eukaryotic translation initiation factor 5A2)
- C1QBP (complement C1q binding protein)
- SEC61A1 (SEC61 translocon subunit alpha 1)
- MTOR (mechanistic target of rapamycin kinase)
- NAA16 (N-alpha-acetyltransferase 16, NatA auxiliary subunit)
- EIF6 (eukaryotic translation initiation factor 6)
- IGHMBP2 (immunoglobulin mu DNA binding protein 2)
- GUF1 (GTP binding elongation factor GUF1)
- EIF5A (eukaryotic translation initiation factor 5A)
- SBDS (SBDS ribosome maturation factor)
- HSPA5 (heat shock protein family A (Hsp70) member 5)
- RPN2 (ribophorin II)
- RPSA (ribosomal protein SA)
- NAA10 (N-alpha-acetyltransferase 10, NatA catalytic subunit)
- PYM1 (PYM1 exon junction complex associated factor)
- OLA1 (Obg like ATPase 1)
- EFL1 (elongation factor like GTPase 1)
- NAA15 (N-alpha-acetyltransferase 15, NatA auxiliary subunit)
- EIF5AL1 (eukaryotic translation initiation factor 5A like 1)
- EIF2A (eukaryotic translation initiation factor 2A)
- EIF2S1 (eukaryotic translation initiation factor 2 subunit alpha)
- OXA1L (OXA1L mitochondrial inner membrane insertase)
- EIF3K (eukaryotic translation initiation factor 3 subunit K)
- ERI1 (exoribonuclease 1)
- ETF1 (eukaryotic translation termination factor 1)
- RICTOR (RPTOR independent companion of MTOR complex 2)
- SEC61A2 (SEC61 translocon subunit alpha 2)
- CPEB2 (cytoplasmic polyadenylation element binding protein 2)
- BAG6 (BAG cochaperone 6)
